# ZNF83 (zinc finger protein 83)

Organism: Homo sapiens
Source: ChEA3, ReMap ChIP-seq library
Content: genes near the strongest ChIP-seq peaks of the factor, merged over experiments

Putative targets (1446):
DLGAP1-AS2, DLGAP1-AS1, LINC00656, GDF15, NEAT1, PDIK1L, ANKRD33, TRIB3, PAN2, IL23A, MAP3K8, HEMGN, MIR3189, TULP2, PPP1R15A, ZSCAN31, ZKSCAN3, NUCB1, DRC10, TPCN1, RN7SL39P, RNA5SP478, RASIP1, IZUMO1, H4C8,
MAD2L1BP, GTPBP2, RNU6-560P, MIR4738, UNK, PLEKHA4, RTN4, H4C9, EPB41, H3-3B, CNPY2, MAMSTR, H2AC11, H2BC11, FBXL18, STK40, TLK1, MIR4524B, TPM1-AS, LRRC25, OR2B2, TMEM115, NFE2, COPZ1, POLR3E,
RNU6-761P, MIR612, LSM10, FUT1, FGF21, MAZ, RNU7-26P, CLCN6, TRMO, ST3GAL2, FBXL19, FBXL19-AS1, MTHFR, GSK3A, IL1A, ZNF175, DDIT4-AS1, NPRL2, CYB561D2, H2BC12, RNF187, DDIT4, H2AC12, SLC2A1, SLC2A1-DT,
RHOBTB3, TXNIP, RNU6-23P, MIR3143, ACVRL1, TXNDC2, ZNF701, PTP4A2, KLHDC4, RN7SL311P, CCP110, RNU7-40P, ERF, RNU4-27P, GDE1, MYO18B, TPM1, MGAT4B, PAPPA-AS1, H2BC17, KIF22, NRSN2-AS1, H2AC17, RNU7-181P, H3C12,
SQSTM1, PRRT2, VMP1, CHD7, CTF1, ZMYND10, PTRH2, FCSK, LINC00676, PTBP1, MIR5194, ZC3HAV1, MIR3175, NDRG4, NRSN2, SHLD1, BCL7C, CIC, ZNF689, NUCB1-AS1, CHD2, RNU6-271P, MIR762, RSPH9, CD84,
RNU6-506P, TMSB4X, HJV, HNRNPA1, H2BC10, ZNF518A, CBX5, SRSF4, PCID2, CYRIB, BRD3, RNU11, LCOR, TBX6, ZFYVE1, SEC24C, PHIP, CTBP1-DT, TYW2, CUL4A, CDK5, RNU5E-1, RNU5E-4P, NAV2-AS3, RNA5SP245,
CHIC2, MIR4736, RNY3P11, NPAS4, CTBP1, ZBTB14, MACC1, GALK1, SH3BP5L, MIR3124, STRIP1, MIR223, LINC01992, PAGR1, SLC4A2, RCOR3, UCA1, RN7SL284P, EHD1, UBE2F, ZNF331, BRWD1-AS2, BRWD1-AS1, RN7SL668P, UBE2F-SCLY,
H3C8, ABHD5, ZMYND8, LINC02212, RBCK1, RNU7-169P, CNPY3, RNU1-108P, LINC01836, OAZ1, AKNA, JSRP1, GAMT, FAM174B, ZMYND10-AS1, DAZAP1, SLK, RASSF1, ANO10, MIR607, VTRNA1-2, MIR192, VTRNA1-1, MIR194-2, RCAN3,
CYB5R4, PHF21A, H1-1, RN7SL524P, PARP16, RNU5B-1, USP48, RNU5A-1, YPEL3, SELPLG, RNU5D-1, RNU5F-1, RN7SKP110, RNU1-2, RNU6-317P, PCED1B-AS1, ZG16, RAB33A, HDC, CCPG1, ANP32B, PIERCE2, RNF144A, TAF12-DT, MIR4672,
TAF12, UBAC1, LINC01975, MOB1B, SUN2, CMPK2, DNAL4, H3C1, HMOX1, MIR142, BRWD1, DOLPP1, HDGF, HSDL1, SBK1, MIR194-2HG, NSD2, DNAAF1, PRR14, SNORA14A, BTBD19, H4C1, RNU5E-6P, RAB3A, MPV17L2,
MIR1229, RSAD2, CHD4, FHL3, UTP11, CHASERR, MIR4745, CACNG7, RNU6-950P, RNA5SP493, RASSF1-AS1, DYNLT4, NXF3, GRASLND, HINT3, H4C2, STAT2, CTU1, PGPEP1, MAP1LC3B2, VPS35L, MIR6855, POLR3GL, ANKRD34A, MVP,
RNVU1-6, BLOC1S4, RNU1-52P, TSPOAP1, MIR4309, LINC02323, UCA1-AS1, ATF7IP2, LINC01719, IFT56, CMBL, ELF2, PLIN2, SIGLEC9, RNA5SP117, FOXP4-AS1, FOXP4, RNVU1-34, ENTPD1-AS1, AMN1, ENG, LINC00870, PRF1, FFAR2, PXT1,
KCTD20, TUBB1, BCAT2, FAM110D, RNU6-919P, CYREN, ATP5F1E, CR1L, SLAMF6, MYLK-AS1, ORAI2, RIPPLY2, EFNA3, MXD1, KCNG1, ASIC3, LINC02868, HACD2, PTCRA, ZNF672, ZNF615, EFNA4, ZNF350, ERI1, SNRNP27,
AIFM1, RNF130, LINC01585, SLC4A1, MIR7-3, PRCC, MIR6750, VTRNA1-3, TMEM150B, FEM1A, LBH, L1CAM, LAPTM5, MIR7-3HG, FTH1, LIX1L, BEST1, IL1R1, TSPOAP1-AS1, CS, MIR320B1, RN7SKP54, MNDA, MIR589, LINC00322,
SLC29A3, SYDE2, SPATA9, H3C2, ABLIM3, AMMECR1-IT1, FAM53B-AS1, AP2S1, H2BC13, TMEM140, LINC01988, H2AC13, LTC4S, RNU1-84P, SH3GL1, PXN, DLG5, ZNF367, PHF12, PIPOX, APOF, RNU4-2, RN7SL586P, CCND3, KIF2C,
MALAT1, TLE2, LRRN2, TAF8, RN7SL507P, AK1, THUMPD1, DLG5-AS1, PLK3, CBFA2T3, GTF2I, ADAMTS14, DHRSX, ZBED1, H3C10, H2AC4, TLE5, RN7SL491P, CYB561, MIR153-1, RNU4-1, MRFAP1L1, DNAJB2, RNU6-510P, PDE4C,
SNORA24B, ARMH4, PSMA3-AS1, RNU6-341P, ARID4A, RN7SKP150, RNU2-62P, CHAF1A, MIR6749, CTSZ, PPP4C, KLHL38, TUBA4A, SF3A3, SLC7A5, TRIM56, PEAK3, RAP1GAP, AVPR2, LINC02137, PTPRN, FZD5, IFI30, IGSF3, MIR4321,
MPND, BRD4, RAB13, JTB, SLC39A1, MIR6737, CREB3L4, MIR1208, SUPT4H1, STAP2, RN7SL494P, RNU6-661P, ALKBH3-AS1, C11orf96, RPS27, H2AC14, CRTC2, DYRK1A, MIR3187, ABALON, H2BC14, TUSC2, C6orf52, PAK1IP1, RN7SL851P,
ANKRD61, LINC02517, H4C13, SNORA63C, ZMAT2, VAPA, GMPR, RN7SKP241, ATP2A3, TPBGL, PRICKLE3, PLP2, SYP-AS1, MIR4519, SYP, C3orf86P, LINC00534, MIR762HG, BRSK1, RNU6-218P, POLH-AS1, LINC02213, GOLGA1, AMH, WEE1,
TSPAN1, MIR422A, KIAA2013, RNA5SP494, C1D, ACTB, H3C11, FBRS, FNDC3B, LINC00173, KDELR1, TMEM143, SYNGR4, GRIN2D, STARD7, STARD7-AS1, RNF213, RN7SL502P, ASH2L, RNU6-988P, ST6GALNAC2, CXCL2, PRXL2C, PTPRH, SYT5,
LINC02543, MORN3, SUMO3, FRMD8, CXCL3, SNORD3J, HNRNPF, TMEM214, HERC1, RNU5B-3P, HABP4, EIF2AK1, MIR6506, CKAP2L, LRRC8B, CSTB, PCBP1-AS1, PCBP1, OR10H1, RNA5SP75, HSPBP1, TNFAIP3, MED15, MIR6775, KLHL22,
RN7SL332P, ZSCAN12, KMT5C, RHAG, GRK7, RN7SL141P, LINC01816, BCL2L1, CCR4, CLIP1-AS1, MRPL24, TRIM67, MMD, CALML5, GMEB1, ZBTB38, HNRNPA3, NDUFS7, PRELID3B, GAPVD1, MIR4444-1, USF2, HAMP, MAG, H4C11,
LETM1, MAGIX, ALDOA, VSIR, MIR7152, SEPTIN5, GP1BB, MIR1205, RNVU1-32, MIR4651, ATP8A2, GDPD3, RNU6-436P, HYAL2, CCDC124, LINC01679, LINC01531, FLYWCH2, FLYWCH1, TBPL1, CD300LF, RNU6-1219P, SGSH, FASTK, MIR6755,
SNORD1A, HIKESHI, MBTPS1, H1-5, TEX14, LINC00431, RN7SL513P, PAFAH1B3, PRR19, TMEM145, LPAR5, ZNF526, H4C12, SLC32A1, RAB37, DEDD2, CSF2, H2BC15, SNORD1B, NPTXR, ABCC4, RAD51C, PRKAA1, TTC33, HSPA5,
RNA5SP236, LINC02577, RNA5SP296, HARS1, IPO11, DIMT1, SLC26A11, PNPLA6, ST3GAL5-AS1, PRKCG, AGBL5, H2AC15, ANKRD33B-AS1, RHOBTB1, NR2F6, OCEL1, RNU6-1243P, SLC29A2, ST3GAL5, SIRT4, RARRES2, ACTR3C, LRRC61, ZBED10P, SNORA80D,
REPIN1, BABAM1, NENF, SERPINB6, LTA4H, HARS2, ANKRD65, MRPL20, RN7SL657P, CCNL2, AURKAIP1, MIR4698, RNU4-46P, MIR4660, H2BC3, PLAAT2, PLAAT4, ADAM15, AKT1S1, PNKP, TBC1D17, MIR4750, MISP, SHKBP1, PIK3R2,
TRIM62, SLC25A45, LDLRAD2, KAT7, HSD17B14, LINC02372, RNF139-DT, PLPPR3, H2AC16, RNF139, PIK3R3, TMUB1, CLSTN1, CBX6, PLOD1, FAM117A, ALOX12, GIMAP2, GNB4, CPE, ATP5MF-PTCD1, C19orf44, SYNGR1, KDM7A-DT, ZFP37,
CCAR1, REXO2, SMARCAL1, PIGL, WBP1, XYLT2, ZNF649, COX20, ZW10, ARV1, TM9SF4, TARBP1, CDC40, PAFAH2, SMPD3, JOSD2, CEP290, TRAK2, NUDT9, TSLIG1, PARPBP, C19orf38, GMEB2, LINC01270, RPGRIP1L,
DYNC1I2, ZNF165, H2BC21, CALM3, SNHG32, TMEM70, CCDC90B, CRAMP1, AP2M1, S100A4, TIMM21, NF2, DDR2, CRADD, PPP2R1A, CABIN1, LYSMD1, ZNF235, PRPF31, CBX7, LINC02284, ALG6, PNKD, LUC7L, LAMTOR2,
COMMD3-BMI1, PTCD1, RAB29, TSNAXIP1, CCDC191, GNB1, PSMA1, UBE2E2, BARHL1, UBA7, KBTBD7, GSPT1, FTO, PTAR1, ACVR1B, TPH2, FAM168B, UQCC4, DENND1A, FASTKD1, RANGAP1, ERVK3-1, LST1, PDE3B, OTUD7A,
ZNF236, SNX16, ADAM9, N4BP2L2, RABGAP1L, PPRC1, CLPB, NEUROD4, SMARCA4, VPS50, ABCA5, PHF23, FASN, IFTAP, MEF2C-AS1, NAPEPLD, MELK, GJD3, RARA-AS1, LIG1, CHST10, SCAF1, ZNF32, ORMDL3, HSD11B1L,
UBA5, NUDT13, TMTC3, HM13, PLEKHF2, MIR4766, GTF2H4, HMBOX1, PTP4A3, SFT2D2, LARS1, SMURF1, ERP44, RANBP10, H4C3, TBC1D31, NUP37, PEMT, TOMM40L, MRPL3, INTS9, DEDD, CDK5RAP2, VIM, TDRKH-AS1,
LPIN2, SKA2, SIPA1L3, MEIS2, ZNF337, ZNF484, DFFA, RNVU1-21, PHF13, SLC39A3, GSTCD, METTL3, ZNF341-AS1, CCDC174, TM2D2, UBE2Q2, CNOT1, TTC13, CCDC163, SEPHS2, FBXO46, TMEM69, SEC22A, AP3M2, SUPT7L,
GLRA1, ZNF436-AS1, ANKRD1, SUMO2, PPP5D1P, DYNC2I2, KBTBD6, CCDC88A, LEMD2, HLCS, CDC45, AHSA2P, BOD1, CENPV, PHB1, CHMP4B, UBE3C, UCKL1, CALR3, ZNF749, COX15, NFYB, RALGDS, TBL1X, TMEM59,
PPP1R12B, PODXL2, TAF1A, GARS1, GLB1L, ATG9A, ANKZF1, STK16, TUBA4B, ZC3H7A, UBALD2, HNRNPA2B1, MMACHC, ST7-OT4, CHAMP1, CAPN15, P4HB, STAU1, SLX4IP, PRR12, VARS2, VCPIP1, LASP1, NFYA, PRKCA,
ZNF585A, ATP5MF, ARRDC3-AS1, PGP, DCAKD, RNASEH2C, FBXW11, INVS, PRR11, YTHDF2, MYL6, ZSWIM9, WASF1, FBXO30, MIR3649, RNU4ATAC, ADGRB3, PTBP3, TRPC7, ARHGAP5-AS1, C1orf159, ENY2, GLUD1, RPL27, TAL1,
SNORD118, KNSTRN, NEK9, WWP1, CALCOCO1, AAMP, SNHG5, ERH, MHENCR, ELOC, CAMTA1, NABP1, SCG3, SNRPA, TSSC4, LINC00235, RC3H2, USF1, PPFIA4, CASS4, CWC22, CHRNB2, B4GALT2, IFT140, TMCO6,
SCGN, HTR5A, RNU6-2, ATXN7L3, TCEANC2, GRHL1, PATZ1, MIR648, SLC9A3-AS1, RPS14, WNK1, TMEM181, NUDCD1, RBBP4, SCYL3, USP1, SEL1L, KDM7A, TAF1A-AS1, NUPR1, MICOS13, PRKCSH, RAD18, ZNF420, NDC1,
DHX9, AHCYL2, RABGGTB, SKIL, SDE2, GIT1, MED30, AHCTF1, ZDHHC5, SGK3, LRRC41, BTBD9, STAT5B, AGER, ZNF236-DT, COXFA4, USP31, ODAD3, C8orf44, MDH1, CPEB2-DT, UQCRH, RNU1-1, TMED1, CAPN10-DT,
ADO, MAN2A2, SEC11C, CAPN10, TFPT, CHGB, MIOX, H2AC20, APBB1, WDR74, RNU2-2, KPNB1, NEK6, CAMTA1-DT, VDAC2, C12orf75, RBM14-RBM4, EPC2, SNORD1C, LRRC8C-DT, SRSF6, GLUL, MYCL, PEX14, RNU7-124P,
HSP90B1, TRAJ41, MIR759, CECR2, SMIM13, TMEM11, RBM14, UFD1, MBNL1, CPEB2, PANK4, ZNF140, ANKS6, GALC, SMARCB1, DNAJB6, USP5, ATF3, COMMD3, CDCP1, RIC8B, LINC02252, IFRD2, ZFP1, GAB2,
RDUR, TRIM41, GFUS, ANXA4, ZC3HC1, CXXC1, LINC01134, WDR33, CDCA3, SLC39A9, FCHSD2, PKNOX1, BACH1-IT3, WDR87, SPNS1, SCRT1, SLC4A1AP, IGF1R, SCRIB, MYCBP, ITGA2B, UBE2E2-DT, MRFAP1, CBX3, C1orf174,
LRRC8C, ZNF93, HSPA9, CLPX, SST, CACNG3, TXNDC15, SYT3, ZNF223, WDR36, DERL1, ST7, TMEM259, UPK1B, MIR4638, ADNP, ZNF436, RRAS, XKR7, ST7-AS1, NAGLU, WDR44, INTS6-AS1, GSK3B, IKZF2,
MCM9, HNRNPD, MIR4522, ARHGEF12, DDX23, FBXO15, CPNE9, TARBP2, SNORD45C, APPL2, MIR3652, NSD1, DMGDH, MPRIP, POLR1G, EPHA10, WSB1, SNORD48, TOR1AIP1, MIR4781, TDRKH, LINC01257, SLMAP, GPR15, MICALL1,
STAU2, CPLX2, IRF2BP2, CFAP107, S100A3, CHCHD2, LINC01521, HPCA, DDX17, LINC02139, SHF, PPP1R13L, RN7SKP151, JMY, UBN2, ADNP-AS1, VTN, SNAP25, ARHGAP5, MTR, PLSCR2, SHLD2, MCM5, LRIG2, MARK2,
PTK2, UBQLN4, HMGN4, HECTD2, BMAL1, AP2A2, MKKS, USP9X, PPM1J, WBP2, LINGO3, BRF1, GPBP1L1, NCOR1, RNA5SP60, KLHL21, GJA10, CELSR3, PDZK1IP1, RNU6-933P, BLVRB, SARS1, CLDN14, ACTMAP, TRAJ42,
NDUFAB1, ADCYAP1, ZNF225, LINC02457, BNIP5, POLM, TBCEL, RNA5SP441, MIR5187, RN7SL204P, SFMBT1, TAB3, PLA2G2C, H3C3, LINC01708, DPY19L3, BOLA1, MIR548O, H2AC21, LINC01768, SNORD50B, NOSIP, TEDC1, ROPN1L, PRG3,
TMEM164, LINC02437, INTS6, RN7SL12P, INSM2, SPMIP3, IKBKE, CA11, MAST1, CAMKK2, FAM24A, AMPD3, PPEF2, RNA5SP211, MGAT5, LINC00996, F2RL3, HTR5A-AS1, MFSD2B, SUSD1, SNORD45A, RNU6-740P, FKBPL, MIR335, SPTBN4,
C10orf71, XIST, ZBTB18, MAP3K12, BMAL2, SLC17A7, XXYLT1-AS2, TMEM14A, SAT1, KRTAP10-5, PRRT3, C12orf43, RD3L, TMEM120B, ZNF79, VIM-AS1, C10orf71-AS1, ALKBH3, COL18A1-AS2, APPL1, LINC01564, HSCB, PEX19, ACOT13, TDP2,
TRAJ40, ZMIZ1-AS1, ZMIZ1, SLC45A3, EPB41L1, LRRC1, TXN2, CANT1, MELTF, RNU6-299P, DOCK11, MIR3918, RNA5SP404, EPOP, BANP, XRN1, RNU4-39P, IL36B, RNU6-1039P, LINC02585, RN7SL402P, RRM1, LINC02530, PRKAB1, PPP1CB,
ANO8, CCDC126, PTDSS2, IP6K2, YY1, CYP4A22-AS1, TRAJ43, GTPBP3, LIN28A, CHEK2, KCNH7, LINC00853, AXDND1, BEST4, ORAI3, TRIM63, H2AC8, RNU7-103P, RAB3GAP2, PTPRF, RNA5SP241, MEIOSIN, NUS1, UCP3, SIGLEC7,
RNU6-777P, PLEKHF1, CLCN4, PCBP3, BCR, INHBE, MUS81, DHH, SNHG16, ATP13A4, APOA2, RN7SL36P, OPA1, H2BC8, MRPS18B, UAP1L1, LINC01970, AUP1, SNORD52, DNAJC7, RNU7-55P, DYNC2I1, CFL1, ZDHHC7, KIAA0513,
DTD1, ZFP57, RICTOR, C17orf58, GUCA1B, OPLAH, PITPNC1, RNASE6, SLFN14, MIR937, TCEA1, EMILIN1, BLOC1S6, CEP20, RTBDN, AGPAT1, MIR6721, PRRT1, PPT2, PPT2-EGFL8, EGFL8, RNF5, MIR6833, ZFAT, RNU6-880P,
HESX1, SLURP1, GALNT6, MRPL48, MIR4803, CYP2R1, TMEM107, HLA-DMA, ZNF32-AS2, MIR6769B, BRICD5, RAD21, SYNJ2-IT1, RNU7-107P, NCR3, AIF1, PRRC2A, SNORA38, MIR6832, MIR548C, HTRA2, SNORD45B, CEACAM21, MIR4484, TLCD3B,
RPL36, NFIB, MIR3610, CLPSL2, GABARAP, SCARNA9, ARRDC3, UCKL1-AS1, RNU6-835P, TRAJ44, GDF11, RNU2-15P, ERMN, MIR3714, RN7SL443P, INO80B-WBP1, UXT, LINC01391, FDXR, C21orf58, ZNF133, PPM1N, TMEM253, INO80B, LINC00885,
STX10, PPP1R10, PLD1, ASPDH, IER2, ASS1, TMEM278, RMND5B, ABCB10, PPM1A, HKDC1, MARCHF3, BRD2, HJURP, RNU6-927P, RN7SL471P, MALINC1, RN7SL75P, EIF5, MIR6516, RAD21-AS1, MFN2, TMEM120A, ATF6B, GATA1,
PCNT, SAFB2, UXT-AS1, BSG, GSN-AS1, WIPI1, TRAJ39, MESTIT1, FUT2, SPMIP2, MIR4732, LTB, BSPRY, TTBK1, SCARNA16, CDK19, CSRP1, LINC02474, MIR6846, MIR4427, MIR144, MIR4666A, STX1A, C5AR2, ICAM2,
SPR, ST8SIA6, OTP, MIR6854, LINC02282, CD2, RAG2, LINC02554, FBXO31, MIR451A, MIR6131, LINC01925, TAFA3, NARF, HES5, LEP, MINPP1, LINC00489, TMEM41A, AGAP3, TRAJ45
